Organism: Arabidopsis thaliana
Source: Gene Ontology annotations
Aspect: biological process
Evidence codes: IBA biological aspect of ancestor; IGI genetic interaction; IMP mutant phenotype

Genes annotated directly (22):
- AAE3 (AMP-dependent synthetase and ligase family protein): acts upstream of or within, IMP PMID:22447686
- ABCD1 (peroxisomal ABC transporter 1): acts upstream of or within, IMP PMID:20345608
- ACO2: involved in, IMP PMID:20023197
- AT2G15300 (Leucine-rich repeat protein kinase family protein): involved in, IBA
- AT3G02860 (zinc ion binding protein): acts upstream of or within, IMP PMID:26583028
- AT4G34220 (Leucine-rich repeat protein kinase family protein): acts upstream of or within, IMP PMID:27923613 | involved in, IBA
- AT5G06550 (transferring glycosyl group transferase): acts upstream of or within, IGI with AT5G63080 PMID:22483719 | involved in, IMP PMID:22483719
- AT5G47550 (Cystatin/monellin superfamily protein): acts upstream of or within, IMP PMID:28756655
- AT5G63080 (2-oxoglutarate (2OG) and Fe(II)-dependent oxygenase superfamily protein): acts upstream of or within, IGI with AT5G06550 PMID:22483719 | involved in, IMP PMID:22483719
- bHLH34 (basic helix-loop-helix (bHLH) DNA-binding superfamily protein): acts upstream of or within, IGI with bHLH104 PMID:29321786
- DAG2 (Dof-type zinc finger DNA-binding family protein): acts upstream of or within, IMP PMID:25850831
- E12A11 (PEBP (phosphatidylethanolamine-binding protein) family protein): acts upstream of or within, IMP PMID:20551347 | involved in, IBA
- ELIP1 (Chlorophyll A-B binding family protein): involved in, IMP PMID:21299564
- ELIP2 (Chlorophyll A-B binding family protein): involved in, IMP PMID:21299564
- ERDL6 (Major facilitator superfamily protein): acts upstream of or within, IMP PMID:21984725
- HAI2 (highly ABA-induced PP2C protein 2): acts upstream of or within, IMP PMID:23378449
- IMB1 (Transcription factor GTE6): acts upstream of or within, IMP PMID:12969431
- LEP (Integrase-type DNA-binding superfamily protein): acts upstream of or within, IMP PMID:16339853 | involved in, IBA
- PELPK1 (hydroxyproline-rich glycoprotein family protein): involved in, IMP PMID:21559969
- TAG1 (membrane bound O-acyl transferase (MBOAT) family protein): acts upstream of or within, IMP PMID:10580283
- UGT71C5 (UDP-glucosyl transferase 71C5): acts upstream of or within, IMP PMID:25713337
- UGT74F2 (UDP-glucosyltransferase 74F2): acts upstream of or within, IMP PMID:26116607

GO term: positive regulation of seed germination
Any process that activates or increase the rate of seed germination.
Identifier: GO:0010030
Synonyms: up regulation of seed germination; up-regulation of seed germination; upregulation of seed germination
Parent terms: is a regulation of seed germination; is a positive regulation of post-embryonic development
Regulates: positively regulates seed germination
